nucleoside monophosphate kinase activity
Rattus norvegicus, Gene Ontology annotations

Catalysis of the reaction: a ribonucleoside 5'-phosphate + ATP = a ribonucleoside 5'-diphosphate + ADP.

Identifier: GO:0050145
Synonyms: nucleoside-phosphate kinase activity
Parent terms: is a phosphotransferase activity, phosphate group as acceptor; is a nucleobase-containing compound kinase activity
Child terms with annotated genes: AMP kinase activity (10); GMP kinase activity (2); UMP kinase activity (3); CMP kinase activity (5)
Aspect: molecular function
Evidence codes: IEA electronic annotation; ISO sequence orthology; ISS sequence or structural similarity

Genes annotated directly (7):
- Ak9 (adenylate kinase 9): enables, IEA; ISO
- Cmpk1 (cytidine/uridine monophosphate kinase 1): enables, IEA; ISO
- Cmpk2 (cytidine/uridine monophosphate kinase 2): enables, IEA
- Ak1 (adenylate kinase 1): enables, IEA; ISS; ISO
- Ak4 (adenylate kinase 4): enables, IEA; ISS; ISO
- Ak5 (adenylate kinase 5): enables, IEA
- Guk1 (guanylate kinase 1): enables, ISO

Further genes annotated to more specific terms (7):
Ak2, Ak3, Ak6, Ak7, Ak8, Dlgap2, Gm17949
